Organism: Homo sapiens
Source: Human Phenotype Ontology gene annotations

Genes with this phenotype in their diseases (7):
- EIF2AK3 (eukaryotic translation initiation factor 2 alpha kinase 3): Wolcott-Rallison syndrome (OMIM:226980)
- KCNJ11 (potassium inwardly rectifying channel subfamily J member 11): Isolated permanent neonatal diabetes mellitus (ORPHA:99885, very frequent)
- ABCC8 (ATP binding cassette subfamily C member 8): Isolated permanent neonatal diabetes mellitus (ORPHA:99885, very frequent)
- INS (insulin): Isolated permanent neonatal diabetes mellitus (ORPHA:99885, very frequent)
- PDX1 (pancreatic and duodenal homeobox 1): Isolated permanent neonatal diabetes mellitus (ORPHA:99885, very frequent)
- STAT3 (signal transducer and activator of transcription 3): Isolated permanent neonatal diabetes mellitus (ORPHA:99885, very frequent)
- GCK (glucokinase): Isolated permanent neonatal diabetes mellitus (ORPHA:99885, very frequent)

Phenotype: Reduced pancreatic beta cells
Reduced number of beta cells in the pancreatic islets of Langerhans.
Identifier: HP:0006274
Parent terms: is a Abnormality of the pancreatic islet cells
